Klf11 (Kruppel-like transcription factor 11)
Mus musculus, TFLink, small- and large-scale evidence

Targets (1):
- Ins2 (insulin II)
